gga-miR-1553-5p
Gallus gallus, miRDB v6.0

Method: targets predicted by MirTarget, scored from 50 to 100; a score above 80 is most likely real

Predicted targets, score 80 to 90 (35):
ALDH1L2, APPBP2, DNAJC11, EMP2, ESRP2, FAM169A, FAM81A, HHIP, KITLG, LCAT, LMTK2, LRRTM1, MFAP5, MMGT1, MOSPD1, NR5A2, PAMR1, PCCA, PDS5B, PGS1, PRDM10, RDH10, RND3, RUFY3, SAMD11,
SERINC1, SGCD, SLK, SMARCAD1, SPPL3, STAM, TRIM63, WHSC1, ZCCHC24, ZNF423

Predicted targets, score 90 to 100 (9):
- TCEA1 (transcription elongation factor A1)
- CTDSPL2 (CTD small phosphatase like 2)
- MAD2L2 (mitotic arrest deficient 2 like 2)
- KCNQ1 (potassium voltage-gated channel subfamily Q member 1)
- FAM117B (family with sequence similarity 117 member B)
- YWHAE (tyrosine 3-monooxygenase/tryptophan 5-monooxygenase activation protein epsilon)
- CYB5A (cytochrome b5 type A)
- KIF3C (kinesin family member 3C)
- SCARI85 (scavenger receptor class I member 85)

Transcript models since retired from RefSeq, score 80 or more (29):
XM_004938101, XM_015293903, XM_015296882, XM_015278922, XM_003642586, XM_015294578, XM_015292114, XM_015275703, XM_004947975, XM_015293904, XM_015293906, XM_015296917, XM_015283228, XM_015298113, XM_015286799, XM_015298118, XM_015286512, XM_015292115, XM_015286680, XM_015283577, XM_015286513, XM_015296458, XM_015296884, XM_015285365, XM_015298115,
XM_015292825, XM_015298114, XM_015293646, XM_015296996
